Organism: Danio rerio
Source: Gene Ontology annotations
Aspect: cellular component
Evidence codes: IDA direct assay; IEA electronic annotation

Genes annotated directly (2):
- dst (dystonin): located in, IEA
- amotl2a (angiomotin like 2a): located in, IDA PMID:28842668

Further genes annotated to more specific terms (193):
actb2, aif1l, apc, apc2, arl3b, atat1, aurkb, bfsp1, bfsp2, camsap1a, camsap1b, camsap2a, camsap2b, camsap3, cenpe, cep162, cep57l1, cfap107, cfap126, cfap161, cfap20, cfap206, cfap210, cfap276, cfap53,
cfap96, cimip2b, cisha, clasp2, clip2, clip3, clmpa, clmpb, coro1ca, coro1cb, coro2aa, coro6, csnk1da, csnk1db, cspp1a, cspp1b, dbnlb, desma, diaph2, dnm1b, dnm1l, drc4, dspa, dspb, efhb,
efhc2, enkd1, enkur, eppk1, evpla, fhdc2, fmn1, fmn2a, fmn2b, fsd1, gas2l1, gas2l2, gas2l3, gfap, haus2, haus6, ift70, inaa, inab, katnal1, kif11, kif13ba, kif13bb, kif16bb, kif17,
kif1ab, kif20a, kif20ba, kif21a, kif22, kif23, kif25, kif2a, kif2c, kif3a, kif3b, kif3cb, kif5aa, kif5c, kif7, kif9, klc1a, klc2, klhl21, kntc1, krt1-19d, krt1-19e, krt15, krt18a.1, krt18a.2,
krt4, krt5, krt8, krt96, lcp1, map1aa, map1ab, map1sa, map1sb, map6a, map6b, map6d1, map9, mapre1a, mapre1b, mapre3a, mapre3b, mid2, mtcl1, mxa, mxb, mxc, mxd, mxe, mxf,
mxg, myo9aa, narf, nav3, nckap5l, neff2, nefla, nefma, nefmb, nes, nme7, numa1, nusap1, opa1, pdlim2, pdlim3b, pdlim7, pierce1, plecb, pls1, pls3, radil, reep1, reep2, reep3b,
rmdn3, sack1ha, sack1hb, selenos, si:ch211-114n24.6, si:ch211-195o20.7, si:ch211-197l9.2, si:dkey-222f2.1, si:dkey-222n6.2, si:dkey-40c11.2, ska1, ska2, ska3, slain2, snpha, snphb, spag8, spast, specc1, specc1la, specc1lb, stard9, sync, synm, tchp,
tpm3, tpma, tppp2, tppp3, tpx2, tuba1b, tuba1c, tuba2, tuba4l, tubb1, tubb2b, tubb6, tube1, twf2b, vimr1, vmac, zgc:136930, zgc:66447

GO term: polymeric cytoskeletal fiber
A component of the cytoskeleton consisting of a homo or heteropolymeric fiber constructed from an indeterminate number of protein subunits.
Identifier: GO:0099513
Parent terms: is a supramolecular fiber; part of cytoskeleton
Child terms with annotated genes: microtubule (129); intermediate filament (36); actin filament (29)
